# regulation of stomatal opening

Organism: Arabidopsis thaliana
Source: Gene Ontology annotations
Aspect: biological process
Evidence codes: IBA biological aspect of ancestor; IDA direct assay; IEA electronic annotation; IGI genetic interaction; IMP mutant phenotype

Any process that modulates the frequency, rate or extent of stomatal opening.

Genes annotated directly (16):
- ABI2 (Protein phosphatase 2C family protein): acts upstream of or within, IMP PMID:23766366
- AT1G05805 (basic helix-loop-helix (bHLH) DNA-binding superfamily protein): acts upstream of or within positive effect, IMP PMID:23779086
- AT3G01490 (Protein kinase superfamily protein): involved in, IMP PMID:29101334; IMP PMID:31904040; IEA
- AT3G22750 (Protein kinase superfamily protein): involved in, IEA
- AT4G14240 (CBS domain protein with a domain protein (DUF21)): involved in, IDA PMID:35976788
- AT4G14480 (Protein kinase superfamily protein): acts upstream of or within, IMP PMID:23811955 | involved in, IBA
- AT4G14780 (Protein kinase superfamily protein): involved in, IEA
- AT4G22790 (MATE efflux family protein): acts upstream of or within, IGI with HT1 PMID:25599916; IMP PMID:25599916
- AT5G22920 (CHY-type/CTCHY-type/RING-type Zinc finger protein): acts upstream of or within, IGI with GenBank:AY574990 PMID:25002225; IMP PMID:25002225
- AT5G46220 (transmembrane protein (DUF616)): acts upstream of or within, IMP PMID:25591940
- AT5G50000 (Protein kinase superfamily protein): involved in, IMP PMID:29101334; IMP PMID:31904040; IEA
- ATMRK1 (Protein kinase superfamily protein): involved in, IEA
- CPK6 (Calcium-dependent protein kinase family protein): acts upstream of or within, IMP PMID:23766366
- FBH3 (basic helix-loop-helix (bHLH) DNA-binding superfamily protein): acts upstream of or within positive effect, IMP PMID:23779086
- OST1 (Protein kinase superfamily protein): acts upstream of or within, IMP PMID:23766366
- OZS1 (C4-dicarboxylate transporter/malic acid transport protein): acts upstream of or within, IMP PMID:23766366

Further genes annotated to more specific terms (8):
- PSB29 (photosystem II reaction center PSB29 protein)
- HCF106 (Bacterial sec-independent translocation protein mttA/Hcf106)
- PK1B (protein kinase 1B)
- UBC33 (ubiquitin-conjugating enzyme 33)
- UBC32 (ubiquitin-conjugating enzyme 32)
- GORK (gated outwardly-rectifying K+ channel)
- UBC34 (ubiquitin-conjugating enzyme 34)
- MAPKKK18 (mitogen-activated protein kinase kinase kinase 18)

Identifier: GO:1902456
Parent terms: is a regulation of stomatal movement
Regulates: regulates stomatal opening
Child terms with annotated genes: negative regulation of stomatal opening (4); positive regulation of stomatal opening (4)
